Organism: Homo sapiens
Source: Harmonizome dataset HMDB Metabolites of Enzymes
Set type: metabolite
Association: protein-metabolite associations by manual literature curation
Measurement: association by literature curation

Genes (34):
- DGAT1 (diacylglycerol O-acyltransferase 1)
- APOA5 (apolipoprotein A5)
- P4HB (prolyl 4-hydroxylase subunit beta)
- LIPC (lipase C, hepatic type)
- CD36 (CD36 molecule (CD36 blood group))
- PNLIPRP2 (pancreatic lipase related protein 2 (gene/pseudogene))
- PNPLA3 (patatin like domain 3, 1-acylglycerol-3-phosphate O-acyltransferase)
- APOB (apolipoprotein B)
- MGLL (monoglyceride lipase)
- LIPF (lipase F, gastric type)
- DGAT2 (diacylglycerol O-acyltransferase 2)
- CPT1A (carnitine palmitoyltransferase 1A)
- LIPA (lipase A, lysosomal acid type)
- PLB1 (phospholipase B1)
- CES1 (carboxylesterase 1)
- CETP (cholesteryl ester transfer protein)
- MTTP (microsomal triglyceride transfer protein)
- APOA4 (apolipoprotein A4)
- CPT2 (carnitine palmitoyltransferase 2)
- MOGAT2 (monoacylglycerol O-acyltransferase 2)
- PNLIP (pancreatic lipase)
- LPL (lipoprotein lipase)
- APOA1 (apolipoprotein A1)
- APOC3 (apolipoprotein C3)
- LIPE (lipase E, hormone sensitive type)
- SLC27A1 (solute carrier family 27 member 1)
- CEL (carboxyl ester lipase)
- APOE (apolipoprotein E)
- LIPG (lipase G, endothelial type)
- PNLIPRP1 (pancreatic lipase related protein 1)
- PNPLA4 (patatin like domain 4, phospholipase and triacylglycerol lipase)
- MOGAT1 (monoacylglycerol O-acyltransferase 1)
- MOGAT3 (monoacylglycerol O-acyltransferase 3)
- CPT1B (carnitine palmitoyltransferase 1B)

Gene list: TG(18:2(9Z,12Z)/20:4(8Z,11Z,14Z,17Z)/22:6(4Z,7Z,10Z,13Z,16Z,19Z))
Link: http://www.hmdb.ca/metabolites/HMDB52784
